# regulation of potassium ion transmembrane transport

Organism: Mus musculus
Source: Gene Ontology annotations
Aspect: biological process
Evidence codes: IBA biological aspect of ancestor; IDA direct assay; IEA electronic annotation; IGI genetic interaction; IMP mutant phenotype; ISO sequence orthology; ISS sequence or structural similarity

Any process that modulates the frequency, rate or extent of potassium ion transmembrane transport.

Genes annotated directly (25):
- Gnb2 (guanine nucleotide binding protein (G protein), beta 2): involved in, ISS; IEA; ISO
- Ank2 (ankyrin 2, brain): involved in, IEA
- Kcnab3 (potassium voltage-gated channel, shaker-related subfamily, beta member 3): involved in, IBA
- Dpp10 (dipeptidylpeptidase 10): involved in, IDA PMID:22311982; IBA
- Ank3 (ankyrin 3, epithelial): involved in, IEA
- Kcne1 (potassium voltage-gated channel, Isk-related subfamily, member 1): involved in, IEA; ISO
- Kcnip1 (Kv channel-interacting protein 1): involved in, ISS; IBA; IEA; ISO
- Kcnab2 (potassium voltage-gated channel, shaker-related subfamily, beta member 2): involved in, ISS; IBA; ISO; IEA
- Kcng3 (potassium voltage-gated channel, subfamily G, member 3): involved in, ISS; IEA; ISO
- Prnp (prion protein): acts upstream of or within, IGI with Dpp6 PMID:24225951
- Kcne5 (potassium voltage-gated channel subfamily E regulatory subunit 5): involved in, IEA; ISO
- Kcnip4 (Kv channel interacting protein 4): involved in, IMP PMID:20943905; ISS; IBA; ISO
- Ywhae (tyrosine 3-monooxygenase/tryptophan 5-monooxygenase activation protein, epsilon polypeptide): involved in, IEA; ISO
- Kcnab1 (potassium voltage-gated channel, shaker-related subfamily, beta member 1): involved in, IBA; ISO
- Cd63 (CD63 antigen): acts upstream of or within, ISO PMID:15647390
- Kcnip3 (Kv channel interacting protein 3, calsenilin): involved in, IMP PMID:20943905; IBA
- Cacna1d (calcium channel, voltage-dependent, L type, alpha 1D subunit): involved in, IMP (occurs in cardiac muscle cell) PMID:17110593
- Kcng4 (potassium voltage-gated channel, subfamily G, member 4): involved in, ISS; IEA; ISO
- Dpp6 (dipeptidylpeptidase 6): acts upstream of or within, IGI with Prnp PMID:24225951 | involved in, IDA PMID:22311982; IBA; ISO
- Kcng1 (potassium voltage-gated channel, subfamily G, member 1): involved in, ISS; ISO; IEA
- Kcns1 (K+ voltage-gated channel, subfamily S, 1): involved in, IDA PMID:9305895; IEA; ISO
- Kcnc1 (potassium voltage gated channel, Shaw-related subfamily, member 1): involved in, ISO; IEA
- Kcns2 (K+ voltage-gated channel, subfamily S, 2): involved in, IDA PMID:9305895; IEA
- Abcc9 (ATP-binding cassette, sub-family C member 9): acts upstream of or within, IMP PMID:18001767
- Kcnip2 (Kv channel-interacting protein 2): involved in, IMP PMID:20943905; ISS; IBA; ISO

Genes annotated directly: involved in, ISO (4):
Kcnn2, Kcnh2, Kcne2, Rgs4

Further genes annotated to more specific terms (42):
- Ager (advanced glycosylation end product-specific receptor)
- Akap6 (A kinase anchor protein 6)
- Akap7 (A kinase anchor protein 7)
- Amigo1 (adhesion molecule with Ig like domain 1)
- Ano6 (anoctamin 6)
- Atp1b1 (ATPase, Na+/K+ transporting, beta 1 polypeptide)
- Atp1b2 (ATPase, Na+/K+ transporting, beta 2 polypeptide)
- Atp1b3 (ATPase, Na+/K+ transporting, beta 3 polypeptide)
- Bin1 (bridging integrator 1)
- Cab39 (calcium binding protein 39)
- Cav1 (caveolin 1, caveolae protein)
- Cav3 (caveolin 3)
- Crbn (cereblon)
- Dlg1 (discs large MAGUK scaffold protein 1)
- Edn3 (endothelin 3)
- Fhl1 (four and a half LIM domains 1)
- Flna (filamin, alpha)
- Fxyd2 (FXYD domain-containing ion transport regulator 2)
- Kcnc2 (potassium voltage gated channel, Shaw-related subfamily, member 2)
- Kcne3 (potassium voltage-gated channel, Isk-related subfamily, gene 3)
- Kcnj2 (potassium inwardly-rectifying channel, subfamily J, member 2)
- Kcnmb1 (potassium large conductance calcium-activated channel, subfamily M, beta member 1)
- Kcnn4 (potassium intermediate/small conductance calcium-activated channel, subfamily N, member 4)
- Kcnq1 (potassium voltage-gated channel, subfamily Q, member 1)
- Kcnrg (potassium channel regulator)
- Kel (Kell metallo-endopeptidase)
- Mtnr1b (melatonin receptor 1B)
- Nedd4 (neural precursor cell expressed, developmentally down-regulated 4)
- Nedd4l (neural precursor cell expressed, developmentally down-regulated gene 4-like)
- Nppa (natriuretic peptide type A)
- Oprk1 (opioid receptor, kappa 1)
- Pten (phosphatase and tensin homolog)
- Ptger3 (prostaglandin E receptor 3 (subtype EP3))
- Rapgef3 (Rap guanine nucleotide exchange factor (GEF) 3)
- Rgs7 (regulator of G protein signaling 7)
- Snx27 (sorting nexin family member 27)
- Stk39 (serine/threonine kinase 39)
- Wnk1 (WNK lysine deficient protein kinase 1)
- Wnk2 (WNK lysine deficient protein kinase 2)
- Wnk3 (WNK lysine deficient protein kinase 3)
- Wnk4 (WNK lysine deficient protein kinase 4)
- Wwp2 (WW domain containing E3 ubiquitin protein ligase 2)

Identifier: GO:1901379
Synonyms: regulation of potassium ion membrane transport
Parent terms: is a regulation of potassium ion transport; is a regulation of monoatomic cation transmembrane transport
Regulates: regulates potassium ion transmembrane transport
Child terms with annotated genes: negative regulation of potassium ion transmembrane transport (25); positive regulation of potassium ion transmembrane transport (32); regulation of potassium ion import (11); regulation of potassium ion export across plasma membrane (12)
